Organism: Mus musculus
Source: miEAA, GO Annotations indirect mature

microRNAs (3):
- mmu-miR-27a-3p
- mmu-miR-15a-5p
- mmu-miR-16-5p

microRNA set: negative regulation of heart induction by canonical Wnt signaling pathway (GO:0003136)
